Relations of Homo sapiens WRN in curated interaction databases, through Pathway Commons

WRN interacts with ADAR (BioGRID) [PMID 32433965]; ADARB1 (BioGRID) [PMID 32433965]; ARL3 (IntAct/BioGRID) [PMID 27173435]; ARL8B (BioGRID) [PMID 35844135]; ATM (BioGRID/HPRD) [PMID 10608806]; ATR (BioGRID) [PMID 10608806, 17118963, 22159421]; ATRX (BioGRID) [PMID 17118963]; BARD1 (BioGRID) [PMID 16714450]; BLM (BIND/IntAct/BioGRID/HPRD) [PMID 11919194]; BRCA1 (IntAct/BioGRID) [PMID 16714450, 24709898, 29656893]; CBX5 (IntAct/DIP) [PMID 25931448]; CDC42 (BioGRID) [PMID 31871319]; CDC5L (BioGRID) [PMID 16223718]; CDKN2A (BIND/BioGRID/HPRD) [PMID 15355988]; CHAF1A (BioGRID) [PMID 17173071]; CLEC4E (BioGRID) [PMID 34709727]; CMYA5 (IntAct) [PMID 19343720]; CPSF1 (BioGRID) [PMID 29395067]; CREBBP (IntAct/BioGRID) [PMID 18203716]; CTNNBL1 (IntAct/BioGRID) [PMID 30021884]; CTSL (BioGRID) [PMID 34709727]; CUL3 (BioGRID) [PMID 35563538]; DHX8 (BioGRID) [PMID 34079125]; DHX9 (BioGRID) [PMID 15995249, 17498979]; DTX2 (BioGRID) [PMID 32937373].
WRN interacts with E2F3 (IntAct) [PMID 22157815]; EIF4A3 (BioGRID) [PMID 29395067]; ESR1 (IntAct/BioGRID) [PMID 31527615]; FEN1 (IntAct/BioGRID/HPRD) [PMID 11598021, 12356323, 14657243, 14688284, 16326861]; FSBP (BioGRID) [PMID 17118963]; FTL (BioGRID) [PMID 33961781]; GRHL1 (IntAct) [PMID 35013237]; H2AX (IntAct/BioGRID/HPRD) [PMID 15733840, 20802463]; H3-3A (BioGRID) [PMID 36089195]; H3-3B (BioGRID) [PMID 36089195]; H4C1 (BioGRID) [PMID 30804502]; H4C11 (BioGRID) [PMID 30804502]; H4C12 (BioGRID) [PMID 30804502]; H4C13 (BioGRID) [PMID 30804502]; H4C14 (BioGRID) [PMID 30804502]; H4C15 (BioGRID) [PMID 30804502]; H4C16 (BioGRID) [PMID 30804502]; H4C2 (BioGRID) [PMID 30804502]; H4C3 (BioGRID) [PMID 30804502]; H4C4 (BioGRID) [PMID 30804502]; H4C5 (BioGRID) [PMID 30804502]; H4C6 (BioGRID) [PMID 30804502]; H4C8 (BioGRID) [PMID 30804502]; H4C9 (BioGRID) [PMID 30804502]; HDAC1 (BioGRID) [PMID 27672210].
WRN interacts with HDAC2 (BioGRID) [PMID 27672210]; HDLBP (BioGRID) [PMID 36244648]; HERC2 (BioGRID) [PMID 30279242]; ILF3 (BioGRID) [PMID 29395067]; KIAA0930 (IntAct/BioGRID) [PMID 26186194, 28514442, 33961781]; KIF14 (BioGRID) [PMID 31586073]; LRRC31 (BioGRID) [PMID 33005030]; MDC1 (BioGRID) [PMID 14578343]; MDM2 (BioGRID) [PMID 30532073]; MIB1 (BioGRID) [PMID 32652764]; MOV10 (BioGRID) [PMID 29395067]; NBN (BioGRID) [PMID 15733840, 20600238]; NEIL1 (BioGRID) [PMID 33961781]; NKX2-1 (BioGRID) [PMID 28192407]; NLRP2 (IntAct) [PMID 15733840]; NR2C2 (BioGRID) [PMID 30463901]; NTRK1 (BioGRID) [PMID 25921289]; NUP43 (BioGRID) [PMID 37689310]; NXF1 (BioGRID) [PMID 29395067]; PARP1 (BIND/IntAct/BioGRID/HPRD) [PMID 14596914, 14734561]; PAXX (BioGRID) [PMID 33961781]; PCNA (BioGRID/HPRD) [PMID 10871373, 12633936, 12750383, 20600238]; PDP1 (BioGRID) [PMID 33961781]; PML (BioGRID) [PMID 21639834]; POLB (BioGRID) [PMID 17173071].
WRN interacts with POLD2 (HPRD) [PMID 11027336]; POLK (BioGRID) [PMID 25294835]; POLL (IntAct/BioGRID) [PMID 27173435]; POLR1C (BioGRID/HPRD) [PMID 11971179]; PRKAR1B (HPRD) [PMID 12067711]; PRKDC (BioGRID/HPRD) [PMID 10608806, 11889123]; RAD1 (BioGRID) [PMID 22002307]; RAD51 (IntAct/DIP/BioGRID) [PMID 17118963, 18562274]; RAD52 (BIND/IntAct/BioGRID/HPRD) [PMID 12750383, 17118963]; RAD54B (BioGRID) [PMID 17118963]; RAD9A (BioGRID) [PMID 22002307]; RAF1 (BioGRID) [PMID 36244648]; RNF146 (IntAct) [PMID 21799911]; RPA1 (BIND/IntAct/BioGRID/HPRD) [PMID 2159011, 10373438, 14499497, 15735006, 15965237, 24126761 and 4 more]; RPA2 (IntAct/BioGRID) [PMID 20802463, 21107010, 24126761, 24332808, 30279242]; RPA3 (IntAct/BioGRID) [PMID 24126761, 24332808, 27173435, 30279242]; RPL31 (BioGRID) [PMID 34079125]; SHLD2 (BioGRID) [PMID 30154076]; SIRT1 (IntAct/BioGRID) [PMID 18203716, 19343720]; SKAP1 (IntAct/BioGRID) [PMID 26186194, 28514442, 33961781]; SLX4 (BioGRID) [PMID 37071664]; SMG7 (BioGRID) [PMID 29395067]; SNRNP40 (BioGRID) [PMID 37689310]; SOX2 (BioGRID) [PMID 34732716]; STK25 (HPRD) [PMID 11301316].
WRN interacts with SUMO1 (BioGRID) [PMID 16524884]; SUMO2 (BioGRID) [PMID 16524884]; SUPT16H (IntAct/BioGRID) [PMID 27173435]; SUV39H1 (IntAct/DIP) [PMID 25931448]; TERF2 (BIND/IntAct/BioGRID/HPRD) [PMID 12181313, 18212065]; TERT (IntAct) [PMID 19701182]; TINF2 (IntAct/BioGRID) [PMID 26496610]; TMPO (IntAct/DIP) [PMID 25931448]; TMPRSS2 (BioGRID) [PMID 34709727]; TOP3B (BioGRID) [PMID 34709727]; TP53 (BIND/IntAct/BioGRID/HPRD) [PMID 11427532, 12080066, 15735006]; UBC (IntAct) [PMID 18588880]; USP1 (BioGRID) [PMID 36352191]; UTP4 (BioGRID) [PMID 34079125]; VCP (IntAct/BioGRID/HPRD) [PMID 12937274, 15037256]; WDR48 (IntAct/BioGRID) [PMID 19615732]; WRNIP1 (BioGRID) [PMID 11301316]; XRCC5 (IntAct/BioGRID/HPRD) [PMID 10783163, 10880505, 11328876, 12177300, 12937274, 14734561 and 2 more]; XRCC6 (BIND/IntAct/BioGRID/HPRD) [PMID 10783163, 10880505, 11328876, 12177300, 14734561, 26496610 and 3 more].
WRN is in a complex with FEN1 (CORUM) [PMID 24608430]; PARP1 (CORUM) [PMID 14734561]; TERF2 (CORUM) [PMID 12181313]; XRCC5 (CORUM) [PMID 10783163, 14734561]; XRCC6 (CORUM) [PMID 10783163, 14734561].